Organism: Homo sapiens
Source: Harmonizome dataset HMDB Metabolites of Enzymes
Set type: metabolite
Association: protein-metabolite associations by manual literature curation
Measurement: association by literature curation

Genes (34):
CEL, PNLIPRP2, MOGAT1, PNPLA3, APOA5, CPT2, MGLL, CD36, LIPE, LPL, CPT1A, P4HB, MOGAT3, DGAT2, MTTP, PNLIPRP1, LIPG, LIPC, APOA1, DGAT1, CES1, CETP, APOE, APOA4, APOB,
APOC3, PNPLA4, CPT1B, PLB1, PNLIP, SLC27A1, MOGAT2, LIPF, LIPA

Set: TG(18:1(11Z)/20:1(11Z)/22:5(7Z,10Z,13Z,16Z,19Z))
Link: http://www.hmdb.ca/metabolites/HMDB49321
